# protein import into mitochondrial matrix

Organism: Dictyostelium discoideum
Source: Gene Ontology annotations
Aspect: biological process
Evidence codes: IBA biological aspect of ancestor; IEA electronic annotation; ISS sequence or structural similarity

The import of proteins with mitochondrial targeting sequence from the cytosol across the mitochondrial outer and inner membranes into the matrix via TOM-TIM23-PAM.

Genes annotated directly (5):
- DDB_G0291892 (hypothetical protein): involved in, IEA
- grpE (molecular chaperone): acts upstream of or within, ISS | involved in, IBA
- timm16 (mitochondrial import inner membrane translocase subunit 16): acts upstream of or within, ISS | involved in, IEA; IBA
- tom40 (mitochondrial porin): involved in, IEA; IBA
- tom7 (translocase of outer mitochondrial membrane): involved in, IEA

Genes annotated directly: involved in, IBA (6):
romo1, dnajc19, DDB_G0292818, DDB_G0270196, timm17, DDB_G0286541

Identifier: GO:0030150
Synonyms: mitochondrial matrix protein import; protein transport into mitochondrial matrix; TOM-TIM23-PAM presequence matrix import pathway
Parent terms: is a protein transmembrane import into intracellular organelle; is a protein localization to mitochondrion; is a import into the mitochondrion; is a mitochondrial protein import pathway
